Organism: Homo sapiens
Source: Enrichr library Elsevier Pathway Collection
Set type: genes taking part in a curated pathway
Resource: http://www.transgene.ru/disease-pathways/

Genes (30):
- AMELX (amelogenin X-linked)
- CA6 (carbonic anhydrase 6)
- CCL23 (C-C motif chemokine ligand 23)
- CCL28 (C-C motif chemokine ligand 28)
- CCL3 (C-C motif chemokine ligand 3)
- CCR2 (C-C motif chemokine receptor 2)
- CCR4 (C-C motif chemokine receptor 4)
- CCR5 (C-C motif chemokine receptor 5)
- CD4 (CD4 molecule)
- CPS1 (carbamoyl-phosphate synthase 1)
- DMBT1 (deleted in malignant brain tumors 1)
- HLA-DQB1 (major histocompatibility complex, class II, DQ beta 1)
- HLA-DRB1 (major histocompatibility complex, class II, DR beta 1)
- IL1B (interleukin 1 beta)
- INS (insulin)
- LCRB
- LPO (lactoperoxidase)
- LTA (lymphotoxin alpha)
- LYZ (lysozyme)
- MMP13 (matrix metallopeptidase 13)
- MMP2 (matrix metallopeptidase 2)
- MUC1 (mucin 1, cell surface associated)
- MUC5B (mucin 5B, oligomeric mucus/gel-forming)
- NHS (NHS actin remodeling regulator)
- NOX1 (NADPH oxidase 1)
- NT5E (5'-nucleotidase ecto)
- SPP1 (secreted phosphoprotein 1)
- TNF (tumor necrosis factor)
- TRAV4 (T cell receptor alpha variable 4)
- TUFT1 (tuftelin 1)

Gene set: Proteins Involved in Dental Caries
